# regulation of hormone metabolic process

Organism: Macaca mulatta
Source: Gene Ontology annotations
Aspect: biological process
Evidence codes: IEA electronic annotation

Any process that modulates the frequency, rate or extent of the chemical reactions and pathways involving any hormone.

Genes annotated directly (2):
- GNB3 (G protein subunit beta 3): involved in, IEA
- TCF7L2 (transcription factor 7 like 2): involved in, IEA

Further genes annotated to more specific terms (21):
- SLCO1C1 (solute carrier organic anion transporter family member 1C1)
- BMP5 (bone morphogenetic protein 5)
- GATA3 (GATA binding protein 3)
- H6PD (hexose-6-phosphate dehydrogenase/glucose 1-dehydrogenase)
- WNT4 (Wnt family member 4)
- DKK3 (dickkopf WNT signaling pathway inhibitor 3)
- PRMT3 (protein arginine methyltransferase 3)
- HPN (hepsin)
- ARNT (aryl hydrocarbon receptor nuclear translocator)
- EGR1 (early growth response 1)
- CLCN2 (chloride voltage-gated channel 2)
- AKR1C1 (aldo-keto reductase family 1, member C1 (dihydrodiol dehydrogenase 1; 20-alpha (3-alpha)-hydroxysteroid dehydrogenase))
- BMP6 (bone morphogenetic protein 6)
- LOC708732 (free fatty acid receptor 3)
- BMP2 (bone morphogenetic protein 2)
- LOC711440 (aldo-keto reductase family 1 member C3)
- DGKQ (diacylglycerol kinase theta)
- PAX8 (paired box 8)
- HIF1A (hypoxia inducible factor 1 subunit alpha)
- REST (RE1 silencing transcription factor)
- STC2 (stanniocalcin 2)

Identifier: GO:0032350
Synonyms: regulation of hormone metabolism
Parent terms: is a regulation of hormone levels; is a regulation of metabolic process
Regulates: regulates hormone metabolic process
Child terms with annotated genes: regulation of glucocorticoid metabolic process (7); regulation of aldosterone metabolic process (7); negative regulation of hormone metabolic process (8); positive regulation of hormone metabolic process (9); regulation of hormone biosynthetic process (14); regulation of retinoic acid biosynthetic process (3); regulation of thyroid hormone generation (4)
